Organism: Mus musculus
Source: Mouse Genome Informatics, Mammalian Phenotype annotations of single-gene genotypes (part 2 of 2)

Genes whose perturbation gives this phenotype, continued:
- Naca: Naca<tm1Dsr>/Naca<tm1Dsr> PMID:21071677
- Nbn: Nbn<tm1Xu>/Nbn<tm1Xu> PMID:11889050
- Ncoa3: Ncoa3<tm1Jxu>/Ncoa3<tm1Jxu> PMID:10823921
- Ndufs4: Ndufs4<tm1.1Rpa>/Ndufs4<tm1.1Rpa> PMID:18396137; Ndufs4<tm1.1Rpa>/Ndufs4<tm1.1Rpa> PMID:20534480; Ndufs4<fky>/Ndufs4<fky> PMID:22535952; 1 more
- Neb: Neb<tm1Slbt>/Neb<tm1Slbt> PMID:16902413; Neb<tm1.1Hgra>/Neb<tm1.1Hgra> PMID:23715096
- Nedd4: Nedd4<Gt(XA209)Byg>/Nedd4<+> PMID:18812566
- Nek7: Nek7<tm1Mot>/Nek7<tm1Mot> PMID:20473324
- Neurod2: Neurod2<tm1Tap>/Neurod2<tm1Tap> PMID:11356028
- Neurod4: Neurod4<tm1Kag>/Neurod4<tm1Kag> PMID:11032813
- Neurog2: Neurog2<tm1Fgu>/Neurog2<tm1Fgu> PMID:9539123
- Nfat5: Nfat5<tm1Rao>/Nfat5<tm1Rao> PMID:14983020
- Nfkb1: Nfkb1<tm1Brv>/Nfkb1<tm1Brv> PMID:9529315
- Nfkbia: Nfkbia<tm1.1Kbp>/Nfkbia<tm1.1Kbp> PMID:15845452; Nfkbia<tm1Stw>/Nfkbia<tm1Stw> PMID:8628301
- Ngf: Ngf<tm1Gne>/Ngf<tm1Gne> PMID:8137419
- Ngfr: Ngfr<tm1.2Vk>/Ngfr<tm1.2Vk> PMID:21413144
- Nil: Nil/Nil<+> PMID:5365943
- Ninj1: Ninj1<tm1Gto>/Ninj1<tm1Gto> PMID:24347169
- Nipbl: Nipbl<Gt(RRS564)Byg>/Nipbl<+> PMID:19763162
- Nisch (nischarin): Nisch<edsn>/Nisch<edsn> PMID:28806779
- Nkd1: Nkd1<tm1Kwha>/Nkd1<tm1Kwha> PMID:17438140
- Nkx1-1: Nkx1-1<tm1Tlu>/Nkx1-1<tm1Tlu> PMID:14645517
- Nkx2-2: Nkx2-2<tm1Jlr>/Nkx2-2<tm1Jlr> PMID:9584121; Nkx2-2<tm3Suss>/Nkx2-2<tm3Suss> PMID:21856296
- Nkx2-3: Nkx2-3<tm1Hha>/Nkx2-3<tm1Hha> PMID:10207146
- Nlgn3: Nlgn3<tm1.1Htz>/Nlgn3<tm1.1Htz> PMID:19360662
- Nlk: Nlk<tm1Tbo>/Nlk<tm1Tbo> PMID:11745377
- Nlrp3 (NLR family, pyrin domain containing 3): Nlrp3<tm1Wstr>/Nlrp3<+> PMID:19501001; Nlrp3<tm3.1Hhf>/Nlrp3<+> PMID:22558291
- Notch1: Notch1<tm2Pst>/Notch1<tm2Pst> PMID:18227520
- Npepps: Npepps<goku>/Npepps<goku> PMID:10407043
- Nppc: Nppc<tm1Yog>/Nppc<tm1Yog> PMID:11259675
- Npr2: Npr2<cn>/Npr2<cn> PMID:5713631; Npr2<tm1Gar>/Npr2<tm1Gar> PMID:15572448; Npr2<pwe>/Npr2<pwe> PMID:23065701
- Nr2f2: Nr2f2<tm1Tsa>/Nr2f2<+> PMID:15890675
- Nrarp: Nrarp<tm1Grid>/Nrarp<tm1Grid> PMID:21998026
- Nras: Nras<tm1.1Emfu>/Nras<tm1.1Emfu> PMID:22876308
- Nrp1: Nrp1<tm1Ddg>/Nrp1<tm1Ddg> PMID:12852851
- Nrp2 (neuropilin 2): Nrp2<tm1.2Mom>/Nrp2<tm1.2Mom> PMID:12019322
- Nsd2: Nsd2<tm1Ykan>/Nsd2<tm1Ykan> PMID:19483677; Nsd2<tm1Ykan>/Nsd2<+> PMID:19483677
- Ntf3: Ntf3<tm1.1Eafx>/Ntf3<tm1.1Eafx> PMID:24068045
- Ntrk2: Ntrk2<tm2.1Mini>/Ntrk2<tm2.1Mini> PMID:15372074
- Oca2: Oca2<p-cp>/Oca2<p-cp> PMID:1495987
- Ocln: Ocln<tm2Sts>/Ocln<tm2Sts> PMID:11102513; Ocln<tm1Sts>/Ocln<tm1Sts> PMID:11102513
- Odad3: Odad3<tm1b(EUCOMM)Hmgu>/Odad3<tm1b(EUCOMM)Hmgu> PMID:31383820
- Onecut1: Onecut1<tm1Flem>/Onecut1<tm1Flem> PMID:10825208
- Opa3: Opa3<m1Votr>/Opa3<m1Votr> PMID:18222992
- Otx1: Otx1<tm1Asim>/Otx1<tm1Asim> PMID:9477321
- P3h1: P3h1<tm1Dgen>/P3h1<tm1Dgen> PMID:20363744
- Pah: Pah<enu2>/Pah<enu2> PMID:11487255; Pah<enu3>/Pah<enu3> PMID:8375656
- Pappa2: Pappa2<tm1Lex>/Pappa2<tm1Lex> PMID:21586553
- Papss2: Papss2<bm>/Papss2<bm> PMID:5713631
- Parl: Parl<tm1.1Bdes>/Parl<tm1.1Bdes> PMID:16839884
- Patz1: Patz1<tm1Pchi>/Patz1<tm1Pchi> PMID:22886576
- Pax5: Pax5<tm1Mbu>/Pax5<tm1Mbu> PMID:11420047; Pax5<tm3.1Mbu>/Pax5<tm3.1Mbu> PMID:11420047
- Pax7: Pax7<tm1Pgr>/Pax7<tm1Pgr> PMID:11030621; Pax7<tm2Pgr>/Pax7<tm2Pgr> PMID:8631261
- Pax8: Pax8<tm1(cre)Mbu>/Pax8<tm1(cre)Mbu> PMID:12435636; Pax8<tm1Pgr>/Pax8<tm1Pgr> PMID:14981357
- Pbx4: Pbx4<em2Hncs>/Pbx4<em2Hncs> PMID:38230761
- Pcdh15: Pcdh15<av-5J>/Pcdh15<av-5J> PMID:15811708
- Pcgf2: Pcgf2<tm1Hko>/Pcgf2<tm1Hko> PMID:8625838
- Pcmt1: Pcmt1<tm1Scl>/Pcmt1<tm1Scl> PMID:9177182; Pcmt1<tm1Shs>/Pcmt1<tm1Shs> PMID:9482793
- Pcsk1 (proprotein convertase subtilisin/kexin type 1): Pcsk1<em2Irli>/Pcsk1<em2Irli> PMID:35245347
- Pde4d: Pde4d<tm1Mct>/Pde4d<tm1Mct> PMID:10518565
- Pdgfa: Pdgfa<tm1Cbet>/Pdgfa<tm1Cbet> PMID:8681381
- Pdgfb: Pdgfb<tm3.1Cbet>/Pdgfb<tm3.1Cbet> PMID:12897053
- Pdx1: Pdx1<tm1Cvw>/Pdx1<tm1Cvw> PMID:8631275; Pdx1<tm2Cvw>/Pdx1<tm2Cvw> PMID:8631275; Pdx1<tm2Cvw>/Pdx1<tm3Cvw> PMID:16418487
- Pdzd8 (PDZ domain containing 8): Pdzd8<tm1b(EUCOMM)Wtsi>/Pdzd8<tm1b(EUCOMM)Wtsi> PMID:35227461
- Peg3: Peg3<tm1a(EUCOMM)Hmgu>/Peg3<+> PMID:24391757
- Pex1: Pex1<tm1.1Sjms>/Pex1<tm1.1Sjms> PMID:24503136; Pex1<tm1.1Hrw>/Pex1<tm1.1Hrw> PMID:31207289
- Pex2: Pex2<tm1Plf>/Pex2<tm1Plf> PMID:12746876
- Pgap1: Pgap1<tm1Osb>/Pgap1<tm1Osb> PMID:17711852
- Pgap3 (post-GPI attachment to proteins 3): Pgap3<tm1.1Ymra>/Pgap3<tm1.1Ymra> PMID:22227195
- pgtr: pgtr/pgtr
- Phex: Phex<Hyp-Duk>/Y PMID:15029877; Phex<Hyp-Duk>/Phex<+> PMID:15029877
- Phf2: Phf2<tm1.1Yima>/Phf2<tm1.1Yima> PMID:23274892
- Phospho1: Phospho1<m1Jlm>/Phospho1<m1Jlm> PMID:20684022
- Phox2a: Phox2a/Inppl1<tm1Ssch>/Phox2a/Inppl1<tm1Ssch> PMID:11343120
- Phox2b (paired-like homeobox 2b): Phox2b<em3(cre)Heno>/Phox2b<+> PMID:37452641
- Picalm: Picalm<tm1Towa>/Picalm<tm1Towa> PMID:22363754
- Pik3c2a: Pik3c2a<Gt(OST288105)Lex>/Pik3c2a<Gt(OST288105)Lex> PMID:20974805
- Pik3ca: Pik3ca<tm1Bvan>/Pik3ca<+> PMID:16625210
- Pik3cb: Pik3cb<tm1.1Ehi>/Pik3cb<tm1.1Ehi> PMID:18780892
- Pitpna: Pitpna<tm1Vab>/Pitpna<tm1Vab> PMID:12788952; Pitpna<Gt(OST1152)Lex>/Pitpna<Gt(OST1152)Lex> PMID:12788952
- Pkd1: Pkd1<tm1Djmp>/Pkd1<tm1Djmp> PMID:15496422; Pkd1<tm1Hung>/Pkd1<tm1Hung> PMID:16400024
- Pkd2: Pkd2<tm1Gwu>/Pkd2<tm1Gwu> PMID:18782757
- Pkhd1: Pkhd1<tm1.1Ggg>/Pkhd1<tm1.1Ggg> PMID:17575307
- pl: pl/pl
- Plag1: Plag1<tm1Wjmv>/Plag1<tm1Wjmv> PMID:15606491
- Plcb1: Plcb1<Tg(LGB)56Mbal>/Plcb1<Tg(LGB)56Mbal> PMID:15474310
- Plg: Plg<tm1.1Fjc>/Plg<tm1.1Fjc> PMID:20653841
- Plpp7: Plpp7<em1Eno>/Plpp7<em1Eno> PMID:33514739
- Plvap: Plvap<tm1.2Rvst>/Plvap<tm1.2Rvst> PMID:23237953
- pma: pma/pma PMID:7286070
- Pmp22: Pmp22<tm1Lnot>/Pmp22<tm1Lnot> PMID:16436605; Pmp22<Tr>/Pmp22<+> PMID:24539699
- Pnliprp2 (pancreatic lipase-related protein 2): Pnliprp2<tm1Gru>/Pnliprp2<tm1Gru> PMID:9813028
- Pnpla7 (patatin-like phospholipase domain containing 7): Pnpla7<tm1.2Murm>/Pnpla7<tm1.2Murm> PMID:36719796
- Pnpla8 (patatin-like phospholipase domain containing 8): Pnpla8<tm1Rigr>/Pnpla8<tm1Rigr> PMID:36719796
- Poc1a: Poc1a<cha>/Poc1a<cha> PMID:15177549
- Pole4: Pole4<tm1(KOMP)Vlcg>/Pole4<tm1(KOMP)Vlcg> PMID:29754823
- Polr2a: Polr2a<tm2Cdn>/Polr2a<tm2Cdn> PMID:10071215
- Polr3gl: Polr3gl<tm1Rgr>/Polr3gl<tm1Rgr> PMID:32576691
- Postn: Postn<tm1Sjc>/Postn<tm1Sjc> PMID:16314533
- Pou3f2: Pou3f2<tm1Tno>/Pou3f2<tm1Tno> PMID:8543155
- Ppard: Ppard<tm1Dsvg>/Ppard<tm1Dsvg> PMID:16581799
- Pparg (peroxisome proliferator activated receptor gamma): Pparg<tm1Auw>/Pparg<tm1Auw> PMID:14603033; Pparg<tm1Uls>/Pparg<+> PMID:15231871
- Ppib: Ppib<Gt(RST139)Byg>/Ppib<Gt(RST139)Byg> PMID:24968150
- Prepl: Prepl<tm1.2Sagh>/Prepl<tm1.2Sagh> PMID:24586561
- Prkaca: Prkaca<tm1Gsm>/Prkaca<tm1Gsm> PMID:11875122; Prkaca<tm3Gsm>/Prkaca<tm3Gsm> PMID:16155866
- Prkar1a: Prkar1a<tm1.1Geno>/Prkar1a<+> PMID:27589370
- Prkra: Prkra<rep>/Prkra<rep> PMID:22194846
- Prtg (protogenin): Prtg<tm1.1Mjfn>/Prtg<tm1.1Mjfn> PMID:23744351
- Psmd11: Psmd11<tm1.2Qit>/Psmd11<+> PMID:33517884
- Psmd4 (proteasome (prosome, macropain) 26S subunit, non-ATPase, 4): Psmd4<tm2.1Smta>/Psmd4<+> PMID:17646385
- Psme3: Psme3<tm1Jjm>/Psme3<tm1Jjm> PMID:15004203; Psme3<tm1Tchi>/Psme3<tm1Tchi> PMID:10608895
- Pth1r: Pth1r<tm1Hmk>/Pth1r<tm3Hmk> PMID:12050144
- Pthlh: Pthlh<tm2Ack>/Pthlh<tm2Ack> PMID:19091948
- Ptp4a2: Ptp4a2<Gt(AQ0673)Wtsi>/Ptp4a2<Gt(AQ0673)Wtsi> PMID:22791713
- Ptpn11: Ptpn11<tm1.1Ics>/Ptpn11<+> PMID:25288766
- Ptpn2: Ptpn2<tm1Mtr>/Ptpn2<tm1Mtr> PMID:9271584
- Ptprs: Ptprs<tm1Dro>/Ptprs<tm1Dro> PMID:12471016; Ptprs<tm1Mtr>/Ptprs<tm1Mtr> PMID:10080191
- Pts: Pts<tm1Ich>/Pts<tm1Ich> PMID:11517215; Pts<tm1Thny>/Pts<tm1Thny> PMID:12734191
- Pura: Pura<tm1Kkh>/Pura<+> PMID:12972605
- Rab6b (RAB6B, member RAS oncogene family): Rab6b<Gt(OST68543)Lex>/Rab6b<Gt(OST68543)Lex>
- Rack1: Rack1<tm1Sbif>/Rack1<+> PMID:23212600
- Rai1: Rai1<tm1Jrl>/Rai1<tm1Jrl> PMID:15746153; Rai1<tm1Jrl>/Rai1<+> PMID:17517686
- Ranbp1: Ranbp1<tm1Yyo>/Ranbp1<tm1Yyo> PMID:21310149
- Ranbp9: Ranbp9<tm1.1Wyan>/Ranbp9<tm1.1Wyan> PMID:25474150
- Rara: Rara<tm1Ipc>/Rara<tm1Ipc> PMID:8394014
- Rarb: Rarb<tm1Mma>/Rarb<tm1Mma> PMID:9240560
- Rarg: Rarg<tm4Ipc>/Rarg<tm4Ipc> PMID:9376317; Rarg<tm1Ipc>/Rarg<tm1Ipc> PMID:8388780
- Rasgrf1: Rasgrf1<enu1H>/Rasgrf1<+> PMID:12925882; Rasgrf1<enu2H>/Rasgrf1<+> PMID:12925882; Rasgrf1<tm1Toc>/Rasgrf1<+> PMID:9603515
- Rassf2: Rassf2<tm1Dlim>/Rassf2<tm1Dlim> PMID:22227519
- Rassf9 (Ras association (RalGDS/AF-6) domain family (N-terminal) member 9): Rassf9<Tg(PDLIM7*)2Cml>/Rassf9<Tg(PDLIM7*)2Cml> PMID:21445300
- Rbl1: Rbl1<tm1Mru>/Rbl1<tm1Mru> PMID:9819431
- Rbp1: Rbp1<tm1Ipc>/Rbp1<tm1Ipc> PMID:10487743
- Rc3h1: Rc3h1<tm1.2Mass>/Rc3h1<tm1.2Mass> PMID:21844204
- Rcan2: Rcan2<tm1Ypt>/Rcan2<tm1Ypt> PMID:21298050
- Rec8: Rec8<tm1Mjm>/Rec8<tm1Mjm> PMID:15935783
- Recql4: Recql4<tm1Abe>/Recql4<tm1Abe> PMID:12915449
- Rela: Rela<tm2.1Gho>/Rela<tm2.1Gho> PMID:20713516
- Reln: Reln<rl>/Reln<rl> PMID:24539699; Reln<rl>/Reln<rl> PMID:4644329; Reln<rl-od>/Reln<rl-od> PMID:12399118
- Rere: Rere<eyes3>/Rere<om> PMID:23451234
- Ret: Ret<tm1Mat>/Ret<tm1Mat> PMID:15340065; Ret<tm2(RET)Vpa>/Ret<tm2(RET)Vpa> PMID:11562352; Ret<tm1Heno>/Ret<tm2(RET)Jmi> PMID:20392943
- Rfx2: Rfx2<tm1Hncs>/Rfx2<tm1Hncs> PMID:26853561
- Rfx3: Rfx3<tm1.1Wrth>/Rfx3<tm1.1Wrth> PMID:15121860; Rfx3<tm1.1Wrth>/Rfx3<+> PMID:15121860; Rfx3<tm2.1Wrth>/Rfx3<+> PMID:15121860; 1 more
- Rgs10: Rgs10<tm1Ypl>/Rgs10<tm1Ypl> PMID:17626792
- Rhobtb3: Rhobtb3<tm1a(KOMP)Wtsi>/Rhobtb3<tm1a(KOMP)Wtsi> PMID:24923387
- Rif1: Rif1<Gt(A045A01)Wrst>/Rif1<Gt(A045A01)Wrst> PMID:19948482
- Rnd3 (Rho family GTPase 3): Rnd3<Gt(OST364657)Lex>/Rnd3<Gt(OST364657)Lex> PMID:21552537
- Rnf8: Rnf8<Gt(RRR260)Byg>/Rnf8<Gt(RRR260)Byg> PMID:20385750; Rnf8<Gt(AS0574)Wtsi>/Rnf8<Gt(AS0574)Wtsi> PMID:20385750
- Rogdi: Rogdi<tm1.2Ics>/Rogdi<tm1.2Ics> PMID:38172607
- Rpl27a (ribosomal protein L27A): Rpl27a<Sfa>/Rpl27a<+> PMID:21674502
- Rpl29: Rpl29<tm1Udel>/Rpl29<tm1Udel> PMID:17195189; Rpl29<tm2Udel>/Rpl29<tm2Udel> PMID:17195189
- Rpl38: Rpl38<Rbt>/Rpl38<+> PMID:8995757
- Rpl5: Rpl5<Skax23-Jus>/Rpl5<+> PMID:34464976
- Rps6kb1: Rps6kb1<tm1Gtho>/Rps6kb1<tm1Gtho> PMID:15060135
- Rrm2b: Rrm2b<tm1Ynak>/Rrm2b<tm1Ynak> PMID:12858174
- Rsph9: Rsph9<em1Jwji>/Rsph9<em1Jwji> PMID:32709945
- Runx1: Runx1<tm8Spe>/Runx1<tm8Spe> PMID:17290219; Runx1<tm4Spe>/Runx1<tm4Spe> PMID:17290219
- Runx1t1: Runx1t1<tm1Fc>/Runx1t1<tm1Fc> PMID:11463846
- Ryk (receptor-like tyrosine kinase): Ryk<tm1Stac>/Ryk<tm1Stac> PMID:10932185
- Satb1: Satb1<tm1Kos>/Satb1<tm1Kos> PMID:10716941; Satb1<tm1a(EUCOMM)Hmgu>/Satb1<tm1a(EUCOMM)Hmgu> PMID:23142661
- Scd1: Scd1<ab>/Scd1<ab> PMID:17738154
- Scn1a: Scn1a<em1Anord>/Scn1a<em1Anord> PMID:33910599
- Scn1b: Scn1b<tm1Isom>/Scn1b<tm1Isom> PMID:15102918; Scn1b<tm2.1Isom>/Scn1b<tm2.1Isom> PMID:17868089; Scn1b<tm1.1Bion>/Scn1b<tm1.1Bion> PMID:20628201
- Scyl1: Scyl1<tm1.1Spel>/Scyl1<tm1.1Spel> PMID:23175812; Scyl1<tm1.1Spel>/Scyl1<tm1.1Spel> PMID:29437892
- Scyl2: Scyl2<tm1.2Spel>/Scyl2<tm1.2Spel> PMID:26203146
- Sdccag8 (serologically defined colon cancer antigen 8): Sdccag8<em1Lji>/Sdccag8<em1Lji> PMID:35503560; Sdccag8<em2Lji>/Sdccag8<em2Lji> PMID:35503560
- seb: seb/seb PMID:7830374
- Serpini2 (serine (or cysteine) peptidase inhibitor, clade I, member 2): Serpini2<pq>/Serpini2<pq> PMID:16184191
- Sfn: Sfn<Er>/Sfn<+> PMID:479550
- Sgpl1: Sgpl1<Gt(ROSA)78Sor>/Sgpl1<Gt(ROSA)78Sor> PMID:17143286; Sgpl1<Gt(OST58278)Lex>/Sgpl1<Gt(OST58278)Lex> PMID:19119317
- Sh2b1: Sh2b1<tm1Ayos>/Sh2b1<tm1Ayos> PMID:11940664
- Sh3pxd2b (SH3 and PX domains 2B): Sh3pxd2b<Gt(GST_1527_E5)Lex>/Sh3pxd2b<Gt(GST_1527_E5)Lex> PMID:20137777
- Sh3rf2: Sh3rf2<tm1Zhxu>/Sh3rf2<tm1Zhxu> PMID:30540932; Sh3rf2<tm1Zhxu>/Sh3rf2<+> PMID:30540932
- Sha: Sha/Sha
- Shank3: Shank3<tm2.1Bux>/Shank3<tm2.1Bux> PMID:30302388
- Sharpin: Sharpin<cpdm>/Sharpin<cpdm> PMID:8362989
- Shisa2: Shisa2<tm1Sia>/Shisa2<tm1Sia> PMID:17481602
- Sirt1: Sirt1<tm1.1Ygu>/Sirt1<tm1.1Ygu> PMID:17201918; Sirt1<tm1Mcby>/Sirt1<tm1Mcby> PMID:18987333
- Sirt6: Sirt6<tm1Fwa>/Sirt6<tm1Fwa> PMID:16439206
- Slc10a7: Slc10a7<tm1a(EUCOMM)Hmgu>/Slc10a7<tm1a(EUCOMM)Hmgu> PMID:30082715
- Slc11a2: Slc11a2<tm1Nca>/Slc11a2<tm1Nca> PMID:15849611
- Slc12a1: Slc12a1<tm1Tkh>/Slc12a1<tm1Tkh> PMID:10779555
- Slc12a2: Slc12a2<tm1Dlp>/Slc12a2<tm1Dlp> PMID:10369265; Slc12a2<tm1Ges>/Slc12a2<tm1Ges> PMID:10480906; Slc12a2<tm1Bhk>/Slc12a2<tm1Bhk> PMID:10683373
- Slc12a5: Slc12a5<tm1Dlp>/Slc12a5<tm1Dlp> PMID:12000122
- Slc13a1: Slc13a1<tm1Mark>/Slc13a1<tm1Mark> PMID:14578452
- Slc17a5: Slc17a5<tm1Lex>/Slc17a5<tm1Lex> PMID:20007460
- Slc17a7: Slc17a7<tm1Lex>/Slc17a7<tm1Lex> PMID:19574394; Slc17a7<tm1Bros>/Slc17a7<tm1Bros> PMID:15103023
- Slc18a2: Slc18a2<tm1Mca>/Slc18a2<tm1Mca> PMID:9427251
- Slc19a1: Slc19a1<tm1Gold>/Slc19a1<tm1Gold> PMID:11266438
- Slc1a2: Slc1a2<tm1Kta>/Slc1a2<tm1Kta> PMID:9180080
- Slc20a1: Slc20a1<tm1Lbek>/Slc20a1<tm1Lbek> PMID:20161774
- Slc22a5: Slc22a5<jvs>/Slc22a5<jvs> PMID:9140816
- Slc25a12: Slc25a12<Gt(OST123999)Lex>/Slc25a12<Gt(OST123999)Lex> PMID:15987682
- Slc25a46: Slc25a46<atc>/Slc25a46<atc> PMID:28376086
- Slc26a2: Slc26a2<tm1Aros>/Slc26a2<tm1Aros> PMID:15703192
- Slc2a4: Slc2a4<tm1Mch>/Slc2a4<tm1Mch> PMID:7675081
- Slc30a4: Slc30a4<lm>/Slc30a4<lm> PMID:619449
- Slc30a5: Slc30a5<tm1Ynak>/Slc30a5<tm1Ynak> PMID:12095919
- Slc35c1: Slc35c1<tm1Cknr>/Slc35c1<tm1Cknr> PMID:17276979
- Slc37a4: Slc37a4<tm1Jyc>/Slc37a4<tm1Jyc> PMID:12925567
- Slc39a13: Slc39a13<tm1Thir>/Slc39a13<tm1Thir> PMID:18985159
- Slc39a14: Slc39a14<tm1Thir>/Slc39a14<tm1Thir> PMID:21445361
- Slc4a1: Slc4a1<tm1Llp>/Slc4a1<tm1Llp> PMID:8808627; Slc4a1<tm1Ahc>/Slc4a1<tm1Ahc> PMID:8841202
- Slc4a2: Slc4a2<tm1Ges>/Slc4a2<tm1Ges> PMID:15123620
- Slc4a4: Slc4a4<tm1Ges>/Slc4a4<tm1Ges> PMID:17192275; Slc4a4<tm1.1Slin>/Slc4a4<tm1.1Slin> PMID:21228764
- Slc51a: Slc51a<tm1Nbal>/Slc51a<tm1Nbal> PMID:17650074; Slc51a<tm1Pda>/Slc51a<tm1Pda> PMID:18292224
- Slc6a3: Slc6a3<tm1Mca>/Slc6a3<tm1Mca> PMID:8628395; Slc6a3<tm1Mca>/Slc6a3<tm1Mca> PMID:11320258
- Slc7a7: Slc7a7<Gt(OST41878)Lex>/Slc7a7<Gt(OST41878)Lex> PMID:17376816
- Slx4: Slx4<tm1a(EUCOMM)Wtsi>/Slx4<tm1a(EUCOMM)Wtsi> PMID:21240276
- Smarcad1 (SNF2 related chromatin remodeling ATPase with DExD box 1): Smarcad1<tm1Gos>/Smarcad1<tm1Gos> PMID:10415348
- Smarcal1: Smarcal1<tm1.1Cfbo>/Smarcal1<tm1.1Cfbo> PMID:22378147
- Smoc1 (SPARC related modular calcium binding 1): Smoc1<Tn(sb-lacZ,GFP)IR3.PV384Jtak>/Smoc1<Tn(sb-lacZ,GFP)IR3.PV384Jtak> PMID:21194678
- Sms: Sms<tm1a(EUCOMM)Wtsi>/Y PMID:23870131
- Smtn: Smtn<tm1Gve>/Smtn<tm1Gve> PMID:16285958
- Snai2: Snai2<tm2Grid>/Snai2<tm2Grid> PMID:9659933; Snai2<tm1Look>/Snai2<tm1Look> PMID:12398892
- Snap91 (synaptosomal-associated protein 91): Snap91<tm1.1Tmar>/Snap91<tm1.1Tmar> PMID:26412491
- Snord116: Snord116<tm1.1Uta>/Snord116<+> PMID:18320030
- Snrpn (small nuclear ribonucleoprotein N): Snrpn<tm1Rsnk>/Snrpn<+> PMID:16368707; Snrpn<tm2Cbr>/Snrpn<+> PMID:9590284; Snrpn<tm2Cbr>/Snrpn<tm1Rsnk> PMID:16368707; 1 more
- snthr: snthr/snthr PMID:15541636
- snthr2: snthr2/snthr2 PMID:15541636
- Snx10: Snx10<tm1a(EUCOMM)Raba>/Snx10<tm1a(EUCOMM)Raba> PMID:25811986; Snx10<em1Ael>/Snx10<em1Ael> PMID:32278070; Snx10<em2Ael>/Snx10<em2Ael> PMID:32278070
- Snx27: Snx27<tm1Lslo>/Snx27<tm1Lslo> PMID:21300787
- Snx5: Snx5<Gt(XA155)Byg>/Snx5<Gt(XA155)Byg> PMID:23526992
- Socs1: Socs1<tm1Kish>/Socs1<tm1Kish> PMID:9861011; Socs1<tm1Wehi>/Socs1<tm1Wehi> PMID:9826711
- Socs7: Socs7<tm1Pbro>/Socs7<tm1Pbro> PMID:16127460
- Sod2: Sod2<tm1Leb>/Sod2<tm1Leb> PMID:8790408; Sod2<tm1.1Kskk>/Sod2<tm1.1Kskk> PMID:15890620; Sod2<tm1Cje>/Sod2<tm1Cje> PMID:7493016; 1 more
- Son: Son<em1.1Bcgen>/Son<+> PMID:38290089
- Sox10: Sox10<tm3(Sox8)Weg>/Sox10<tm3(Sox8)Weg> PMID:16790476
- Sox13: Sox13<tm1Jskg>/Sox13<tm1Jskg> PMID:17218525
- Sox3: Sox3<tm1Rlb>/Y PMID:14981518
- Sp4: Sp4<tm1Sus>/Sp4<tm1Sus> PMID:11532028
- Spi1: Spi1<tm1Ram>/Spi1<tm1Ram> PMID:17043238
- Spink1: Spink1<tm1Kymm>/Spink1<tm1Kymm> PMID:16083722
- Sppl3: Sppl3<Gt(OST279815)Lex>/Sppl3<Gt(OST279815)Lex> PMID:20562862
- Spr: Spr<tm1Spo>/Spr<tm1Spo> PMID:16532389; Spr<tm1Lex>/Spr<tm1Lex> PMID:18201550
- Sprn (shadow of prion protein): Sprn<em1Jvt>/Sprn<em1Jvt> PMID:32317725
- Spry4: Spry4<tm1Ayos>/Spry4<tm1Ayos> PMID:17156747
- Sqstm1: Sqstm1<em1Kmts>/Sqstm1<+> PMID:37306101
- Stam: Stam<tm1Sug>/Stam<tm1Sug> PMID:11340172
- Stambp: Stambp<tm1Sug>/Stambp<tm1Sug> PMID:11713295
- Star: Star<tm1Klp>/Star<tm1Klp> PMID:9326645
- Stat3: Stat3<tm1Dnl>/Stat3<tm1Dlv> PMID:14673173
- Stim1: Stim1<tm1.1Rao>/Stim1<tm1.1Rao> PMID:18327260; Stim1<Gt(RRS558)Byg>/Stim1<Gt(RRS558)Byg> PMID:18559454
- Stim2 (stromal interaction molecule 2): Stim2<tm1.1Rao>/Stim2<tm1.1Rao> PMID:18327260
- Stk36: Stk36<tm1Fjs>/Stk36<tm1Fjs> PMID:16055717; Stk36<tm1.1Ptch>/Stk36<tm1.1Ptch> PMID:16055716; Stk36<tm1Lex>/Stk36<tm1Lex> PMID:21746835
- Stra6 (stimulated by retinoic acid gene 6): Stra6<Gt(OST353837)Lex>/Stra6<Gt(OST353837)Lex>
- Suco: Suco<Gt(KST050)Byg>/Suco<Gt(KST050)Byg> PMID:20440000
- Sult4a1: Sult4a1<em1Uab>/Sult4a1<em1Uab> PMID:29109113; Sult4a1<em2Uab>/Sult4a1<em2Uab> PMID:29109113
- Sumf1: Sumf1<Gt(RST760)Byg>/Sumf1<Gt(RST760)Byg> PMID:17360554
- Sv2a: Sv2a<tm1Baj>/Sv2a<tm1Baj> PMID:10611374; Sv2a<tm1Sud>/Sv2a<tm1Sud> PMID:10624962
- Synb: Synb<tm1.2Ics>/Synb<tm1.2Ics> PMID:22032925
- Syne1: Syne1<tm1.1Chen>/Syne1<tm1.1Chen> PMID:19864491
- Syngap1: Syngap1<tm1.1Mabk>/Syngap1<tm1.1Mabk> PMID:15470153
- Synj1: Synj1<tm1Pdc>/Synj1<tm1Pdc> PMID:10535736
- Syt2: Syt2<tm1Sud>/Syt2<tm1Sud> PMID:17192432
- Tal2: Tal2<tm1Thr>/Tal2<tm1Thr> PMID:11071772
- Tars3: Tars3<em1Smoc>/Tars3<em1Smoc> PMID:37059185
- tb: tb/tb
- Tcf12: Tcf12<tm2Zhu>/Tcf12<tm2Zhu> PMID:10958665
- Tcf20: Tcf20<em1Jwji>/Tcf20<em1Jwji> PMID:32510763
- Tcf3: Tcf3<tm1Wein>/Tcf3<tm1Wein> PMID:8001124; Tcf3<tm2Wein>/Tcf3<tm2Wein> PMID:9584174; Tcf3<tm6(Esr1*)Zhu>/Tcf3<tm6(Esr1*)Zhu> PMID:19822014
- Tcirg1 (T cell, immune regulator 1, ATPase, H+ transporting, lysosomal V0 protein A3): Tcirg1<tm1Utku>/Tcirg1<tm1Utku> PMID:15294947
- Tfap2b: Tfap2b<tm1Rbu>/Tfap2b<tm1Rbu> PMID:12695560
- Tfcp2l1: Tfcp2l1<tm1.1Sjt>/Tfcp2l1<tm1.1Sjt> PMID:17079272; Tfcp2l1<Gt(pLSABetageo)1Sjt>/Tfcp2l1<Gt(pLSABetageo)1Sjt> PMID:17079272
- Tg (thyroglobulin): Tg<m1Anu>/Tg<m1Anu> PMID:22724066
- Tgfbi: Tgfbi<tm1Zhao>/Tgfbi<tm1Zhao> PMID:19117985
- Thra (thyroid hormone receptor alpha): Thra<tm2Ven>/Thra<tm2Ven> PMID:11731613; Thra<tm2Jas>/Thra<tm2Jas> PMID:17327419; Thra<tm2Ven>/Thra<+> PMID:11731613; 1 more
- Thrb (thyroid hormone receptor beta): Thrb<tm1.1Syc>/Thrb<tm1.1Syc> PMID:11069286
- Tial1: Tial1<tm1Mst>/Tial1<tm1Mst> PMID:9482885
- Tk2: Tk2<tm1Anka>/Tk2<tm1Anka> PMID:18434326; Tk2<tm1Mihi>/Tk2<tm1Mihi> PMID:18467430
- Tkt: Tkt<tm1Jpi>/Tkt<+> PMID:12167708
- Tle4: Tle4<tm1.2Dasw>/Tle4<tm1.2Dasw> PMID:25153823
- Tle5: Tle5<tm1Grid>/Tle5<tm1Grid> PMID:8573724
- Tlx2: Tlx2<tm1Sjk>/Tlx2<tm1Sjk> PMID:9176491
- Tmco1: Tmco1<em1Smoc>/Tmco1<em1Smoc> PMID:27212239
- Tmem119: Tmem119<tm1Tfur>/Tmem119<tm1Tfur> PMID:22416756
- Tmem263 (transmembrane protein 263): Tmem263<em1Gww>/Tmem263<em1Gww> PMID:38241182
- Tmem67: Tmem67<tm1Dgen>/Tmem67<tm1Dgen> PMID:21725307
- Tmem68: Tmem68<tm1a(EUCOMM)Wtsi>/Tmem68<tm1a(EUCOMM)Wtsi> PMID:37648867
- Tmprss6: Tmprss6<tm1Otin>/Tmprss6<tm1Otin> PMID:18523150
- Tmtc3: Tmtc3<Gt(JST185)Byg>/Tmtc3<Gt(JST185)Byg> PMID:21956870
- Tnfrsf11b: Tnfrsf11b<tm1Khs>/Tnfrsf11b<tm1Khs> PMID:9647741
- Tnfsf11: Tnfsf11<tm1Pngr>/Tnfsf11<tm1Pngr> PMID:9950424; Tnfsf11<tm1.2Htaka>/Tnfsf11<tm1.2Htaka> PMID:21909105; Tnfsf11<tles>/Tnfsf11<tles> PMID:22068587
- Tnnt3: Tnnt3<tm2a(KOMP)Wtsi>/Tnnt3<+> PMID:23775847
- Tns3 (tensin 3): Tns3<Gt(XK294)Byg>/Tns3<Gt(XK294)Byg> PMID:15733665
- Tomm7: Tomm7<em1Yihc>/Tomm7<em1Yihc> PMID:30354240
- Tph2: Tph2<tm1Bdr>/Tph2<tm1Bdr> PMID:19520831; Tph2<tm1Pasq>/Tph2<tm1Pasq> PMID:23007167
- Tpst2: Tpst2<grt>/Tpst2<grt> PMID:7964294
- Traf6: Traf6<tm1Jino>/Traf6<tm1Jino> PMID:10421844
- Trf: Trf<hpx>/Trf<hpx> PMID:3681112
- Trh: Trh<tm1Mmt>/Trh<tm1Mmt> PMID:9380725
- Trib1: Trib1<tm1Aki>/Trib1<tm1Aki> PMID:17724128
- Trp53: Trp53<tm1.1Manf>/Trp53<tm1.1Manf> PMID:24013501
- Trp53bp1: Trp53bp1<tm1Jc>/Trp53bp1<tm1Jc> PMID:12640136; Trp53bp1<Gt(OST94324)Lex>/Trp53bp1<Gt(OST94324)Lex> PMID:12578828
- Tshb: Tshb<tm1Hru>/Tshb<tm1Hru> PMID:23758111
- Tshr: Tshr<tm1Rmar>/Tshr<tm1Rmar> PMID:12432094
- Tubb4b: Tubb4b<tm2b(EUCOMM)Wtsi>/Tubb4b<tm2b(EUCOMM)Wtsi> PMID:38031972
- Tut4: Tut4<Gt(RRR277)Byg>/Tut4<Gt(RRR277)Byg> PMID:23209448
- Twsg1: Twsg1<tm1Nosa>/Twsg1<tm1Nosa> PMID:12665593
- Ubb: Ubb<tm1Rrk>/Ubb<tm1Rrk> PMID:18299572
- Ube3a: Ube3a<tm1Alb>/Ube3a<tm1Alb> PMID:9808466
- Ube3b: Ube3b<tm1a(EUCOMM)Hmgu>/Ube3b<tm1a(EUCOMM)Hmgu> PMID:30808755
- Ubr2: Ubr2<tm1Ytkw>/Ubr2<tm1Ytkw> PMID:14585983
- Ugt8a: Ugt8a<tm1Wst>/Ugt8a<tm1Wst> PMID:8917582
- Ulk4: Ulk4<tm1a(KOMP)Wtsi>/Ulk4<tm1a(KOMP)Wtsi> PMID:27445138
- Unc5c (unc-5 netrin receptor C): Unc5c<rcm>/Unc5c<rcm> PMID:1401878
- Upk2: Upk2<tm1Tsun>/Upk2<tm1Tsun> PMID:15611339
- Usp14: Usp14<ax-J>/Usp14<ax-J>
- Usp22: Usp22<tm1a(KOMP)Wtsi>/Usp22<tm1a(KOMP)Wtsi> PMID:26431380
- Vamp2: Vamp2<tm1Sud>/Vamp2<+> PMID:26412491
- Vamp8 (vesicle-associated membrane protein 8): Vamp8<tm1Hong>/Vamp8<tm1Hong> PMID:15363411
- Vcp: Vcp<tm1Itl>/Vcp<tm1Itl> PMID:23029473
- Vdr: Vdr<tm1Ska>/Vdr<tm1Ska> PMID:11851870; Vdr<tm1Mbd>/Vdr<tm1Mbd> PMID:9275211; Vdr<tm1Tyam>/Vdr<tm1Tyam> PMID:15998839; 2 more
- Vipr1: Vipr1<tm1Msod>/Vipr1<tm1Msod> PMID:21697765
- vos: vos/vos
- Wasf1 (WASP family, member 1): Wasf1<Gt(VICTR37)1Kwak>/Wasf1<Gt(VICTR37)1Kwak> PMID:12716942
- Wdr11: Wdr11<Gt(Ayu21-KBW205)Imeg>/Wdr11<Gt(Ayu21-KBW205)Imeg> PMID:29263200
- Wwox: Wwox<tm1Ria>/Wwox<tm1Ria> PMID:18487609; Wwox<tm1.1Mald>/Wwox<tm1.1Mald> PMID:19936220; Wwox<tm2.1Ria>/Wwox<tm2.1Ria> PMID:23254685
- Xirp2: Xirp2<tm1Jl>/Xirp2<tm1Jl> PMID:20360251
- Xpnpep1: Xpnpep1<Gt(S22-1B1)Sor>/Xpnpep1<Gt(S22-1B1)Sor> PMID:23131567
- Ywhaz (tyrosine 3-monooxygenase/tryptophan 5-monooxygenase activation protein, zeta polypeptide): Ywhaz<Gt(OST405390)Lex>/Ywhaz<Gt(OST405390)Lex> PMID:22124272; Ywhaz<Gt(OST432062)Lex>/Ywhaz<Gt(OST432062)Lex> PMID:22124272
- Zbtb20: Zbtb20<tm1.1Wpjz>/Zbtb20<tm1.1Wpjz> PMID:19273596
- Zc3h12a: Zc3h12a<tm1Aki>/Zc3h12a<tm1Aki> PMID:19322177; Zc3h12a<tm1Fum>/Zc3h12a<tm1Fum> PMID:21115689
- Zc4h2 (zinc finger, C4H2 domain containing): Zc4h2<em1.1Yqd>/Zc4h2<+> PMID:31336385
- Zeb1: Zeb1<Tw>/Zeb1<+> PMID:13539273
- Zfp148: Zfp148<tm1Djl>/Zfp148<tm1Djl> PMID:16517939; Zfp148<Gt(XB878)Byg>/Zfp148<Gt(XB878)Byg> PMID:23405202
- Zfp36: Zfp36<tm1Pjb>/Zfp36<tm1Pjb> PMID:8630730
- Zfp462: Zfp462<Tn(pb-Act-RFP)1.090115023-HRAZhu>/Zfp462<+> PMID:27621227
- Zfp521: Zfp521<tm1Nohk>/Zfp521<tm1Nohk> PMID:24676388
- Zic1: Zic1<tm1Jaru>/Zic1<tm1Jaru> PMID:9412507
- Zic3: Zic3<Bn>/Zic3<Bn> PMID:10861288; Zic3<tm1Jwb>/Zic3<tm1Jwb> PMID:17127413; Zic3<tm1Jwb>/Y PMID:17127413
- Zmpste24: Zmpste24<tm1Sgy>/Zmpste24<tm1Sgy> PMID:12235369; Zmpste24<tm1Otin>/Zmpste24<tm1Otin> PMID:11923874
- Zmynd10 (zinc finger, MYND domain containing 10): Zmynd10<tm1(KOMP)Wtsi>/Zmynd10<tm1(KOMP)Wtsi> PMID:29601588

Further genes annotated to more specific terms (141):
- Abcc9 (ATP-binding cassette, sub-family C member 9)
- Ache (acetylcholinesterase)
- Adck2 (aarF domain containing kinase 2)
- Adcyap1 (adenylate cyclase activating polypeptide 1)
- Adgrg7 (adhesion G protein-coupled receptor G7)
- Adra2b (adrenergic receptor, alpha 2b)
- Agpat1 (1-acylglycerol-3-phosphate O-acyltransferase 1)
- Agt (angiotensinogen)
- Ahi1 (Abelson helper integration site 1)
- Alk (anaplastic lymphoma kinase)
- Alkal2 (ALK and LTK ligand 2)
- Angptl8 (angiopoietin-like 8)
- Ano1 (anoctamin 1, calcium activated chloride channel)
- Arhgap17 (Rho GTPase activating protein 17)
- Arv1 (ARV1 homolog, fatty acid homeostasis modulator)
- Asap1 (ArfGAP with SH3 domain, ankyrin repeat and PH domain1)
- Ate1 (arginyltransferase 1)
- Atp6v1b2 (ATPase, H+ transporting, lysosomal V1 subunit B2)
- Atpaf1 (ATP synthase mitochondrial F1 complex assembly factor 1)
- Atxn1 (ataxin 1)
- Barhl2 (BarH like homeobox 2)
- Barx2 (BarH-like homeobox 2)
- Bcs1l (BCS1 homolog, ubiquinol-cytochrome c reductase complex chaperone)
- bd (bradypneic)
- Bhmt (betaine-homocysteine methyltransferase)
- Camk2b (calcium/calmodulin-dependent protein kinase II, beta)
- can (cartilage anomaly)
- Card14 (caspase recruitment domain family, member 14)
- Cav1 (caveolin 1, caveolae protein)
- Cby1 (chibby family member 1, beta catenin antagonist)
- Cd36 (CD36 molecule)
- Cdo1 (cysteine dioxygenase 1, cytosolic)
- Celf1 (CUGBP, Elav-like family member 1)
- Cep290 (centrosomal protein 290)
- Chrne (cholinergic receptor, nicotinic, epsilon polypeptide)
- Clmp (CXADR-like membrane protein)
- Clps (colipase, pancreatic)
- Col1a1 (collagen, type I, alpha 1)
- Col7a1 (collagen, type VII, alpha 1)
- Creld2 (cysteine-rich with EGF-like domains 2)
- Dmd (dystrophin, muscular dystrophy)
- Dnm3os (dynamin 3, opposite strand)
- Dst (dystonin)
- Dync1h1 (dynein cytoplasmic 1 heavy chain 1)
- E2f3 (E2F transcription factor 3)
- Eef1a2 (eukaryotic translation elongation factor 1 alpha 2)
- Eif2b5 (eukaryotic translation initiation factor 2B, subunit 5 epsilon)
- Evc2 (EvC ciliary complex subunit 2)
- exf (exfoliative)
- Fance (Fanconi anemia, complementation group E)
- Fbxw8 (F-box and WD-40 domain protein 8)
- Fgf14 (fibroblast growth factor 14)
- Fkbp8 (FK506 binding protein 8)
- Fmo5 (flavin containing monooxygenase 5)
- Fos (Fos proto-oncogene, AP-1 transcription factor subunit)
- G0s2 (G0/G1 switch gene 2)
- Galc (galactosylceramidase)
- Gga1 (golgi associated, gamma adaptin ear containing, ARF binding protein 1)
- Gga3 (golgi associated, gamma adaptin ear containing, ARF binding protein 3)
- Gnb5 (guanine nucleotide binding protein (G protein), beta 5)
- Gng3 (guanine nucleotide binding protein (G protein), gamma 3)
- Golga2 (golgin A2)
- Gpam (glycerol-3-phosphate acyltransferase, mitochondrial)
- Gpr50 (G-protein-coupled receptor 50)
- Grin3b (glutamate receptor, ionotropic, NMDA3B)
- Hadhb (hydroxyacyl-CoA dehydrogenase trifunctional multienzyme complex subunit beta)
- Helz2 (helicase with zinc finger 2, transcriptional coactivator)
- Hmces (5-hydroxymethylcytosine (hmC) binding, ES cell specific)
- Hmgcs2 (3-hydroxy-3-methylglutaryl-Coenzyme A synthase 2)
- Hpse2 (heparanase 2)
- Invs (inversin)
- Islr (immunoglobulin superfamily containing leucine-rich repeat)
- Itprid2 (ITPR interacting domain containing 2)
- Jag1 (jagged 1)
- Kcnj11 (potassium inwardly rectifying channel, subfamily J, member 11)
- Kdm5b (lysine demethylase 5B)
- Kif14 (kinesin family member 14)
- Kif4 (kinesin family member 4)
- Klf3 (Kruppel-like transcription factor 3 (basic))
- Klhl41 (kelch-like 41)
- Kras (Kras proto-oncogene, GTPase)
- Krd (kidney and retinal defects)
- L1cam (L1 cell adhesion molecule)
- Lgmn (legumain)
- Lmf1 (lipase maturation factor 1)
- Ltn1 (listerin E3 ubiquitin protein ligase 1)
- Mchr1 (melanin-concentrating hormone receptor 1)
- Mplkip (M-phase specific PLK1 intereacting protein)
- Mpzl1 (myelin protein zero-like 1)
- Myh11 (myosin, heavy polypeptide 11, smooth muscle)
- Myo5a (myosin VA)
- Myo7a (myosin VIIA)
- Nemf (nuclear export mediator factor)
- Nfix (nuclear factor I/X)
- Nmur2 (neuromedin U receptor 2)
- Npc1 (NPC intracellular cholesterol transporter 1)
- Nr2e1 (nuclear receptor subfamily 2, group E, member 1)
- Pex7 (peroxisomal biogenesis factor 7)
- Pfdn1 (prefoldin 1)
- Plagl2 (pleiomorphic adenoma gene-like 2)
- Popdc2 (popeye domain containing 2)
- Ppp1r13b (protein phosphatase 1, regulatory subunit 13B)
- Prkab1 (protein kinase, AMP-activated, beta 1 non-catalytic subunit)
- Prkdc (protein kinase, DNA activated, catalytic polypeptide)
- Prlr (prolactin receptor)
- Psap (prosaposin)
- Pus1 (pseudouridine synthase 1)
- Rapgef3 (Rap guanine nucleotide exchange factor (GEF) 3)
- Rgs5 (regulator of G-protein signaling 5)
- Rgs7 (regulator of G protein signaling 7)
- Rhbdf1 (rhomboid 5 homolog 1)
- Rhbdf2 (rhomboid 5 homolog 2)
- Runx2 (runt related transcription factor 2)
- Ryr1 (ryanodine receptor 1, skeletal muscle)
- Sclt1 (sodium channel and clathrin linker 1)
- Scn4a (sodium channel, voltage-gated, type IV, alpha)
- Shox2 (SHOX homeobox 2)
- Slc30a10 (solute carrier family 30, member 10)
- Slc30a7 (solute carrier family 30 (zinc transporter), member 7)
- Slc43a2 (solute carrier family 43, member 2)
- Slc4a10 (solute carrier family 4, sodium bicarbonate cotransporter-like, member 10)
- Slc5a1 (solute carrier family 5 (sodium/glucose cotransporter), member 1)
- Slc6a5 (solute carrier family 6 (neurotransmitter transporter, glycine), member 5)
- Slurp2 (secreted Ly6/Plaur domain containing 2)
- Smarcb1 (SWI/SNF related BAF chromatin remodeling complex subunit B1)
- Snrk (SNF related kinase)
- Sox8 (SRY (sex determining region Y)-box 8)
- Srsf7 (serine and arginine-rich splicing factor 7)
- Tardbp (TAR DNA binding protein)
- Tax1bp1 (Tax1 (human T cell leukemia virus type I) binding protein 1)
- Tmeff2 (transmembrane protein with EGF-like and two follistatin-like domains 2)
- Tnni2 (troponin I, skeletal, fast 2)
- Trib2 (tribbles pseudokinase 2)
- Tsn (translin)
- Ttc8 (tetratricopeptide repeat domain 8)
- Ucp2 (uncoupling protein 2 (mitochondrial, proton carrier))
- Vegfa (vascular endothelial growth factor A)
- Wfs1 (wolframin ER transmembrane glycoprotein)
- Xdh (xanthine dehydrogenase)
- Xrcc6 (X-ray repair cross complementing 6)
- Zdhhc13 (zinc finger, DHHC domain containing 13)

Phenotype: postnatal growth retardation
slow or limited development after birth
Identifier: MP:0001732
Synonyms: decreased growth rate; reduced growth rate; retarded growth after birth; stunted growth
Parent terms: is a abnormal postnatal growth
Child terms with annotated genes: slow postnatal weight gain (201)
